layer 3 of LPrP cortex
Mus musculus, Enrichr library Allen Brain Atlas

Set type: genes expressed above or below the brain average in a brain structure
Resource: http://www.brain-map.org/

Up-regulated or higher (301):
Megf8, Slc35a4, Ppp1r9b, Actr2, Nanos2, Rnf130, Endou, Cd19, Ppp1r15b, Pcsk9, ZNF777, Abhd16a, Eipr1, Tyw2, Slc2a3, Commd10, Slpi, Ptpn6, Wrap53, Usp10, Cyp1a1, Grem2, Slitrk5, ZNF397, Insig2,
Nvl, Ccn3, ZNF469, Ccdc39, Rab23, Gask1a, Myh3, Efl1, Astl, Irf2bp1, P4ha3, E2f3, Irgc, Pnlip, Slc9a4, Tgfb1, Gipc1, Kcnv2, Epha3, Apob, C12ORF71, Epha7, Xkr7, Mamstr, Mxd4,
Emid1, Myo3b, Antxr2, Arfrp1, Ssh2, Lsm14b, Scn11a, Rufy4, Fam3c, Casp3, C3ORF18, Btla, Dnajc16, Psmc3, Adcy6, Lysmd4, Hint2, Six1, Yy1, Tfdp1, C10ORF90, C17ORF74, Col4a3, Filip1, Disc1,
Mmadhc, Itga2b, Dkk2, Samd4b, Hic1, Nmt2, Entpd1, Cdk5rap3, MORC2, Zfp346, Pold4, Fam120c, Prkcz, Zbtb34, Cav2, Mrpl44, UGT2B10, Cntn5, Nsun5, Phf21b, Bbip1, Galnt2, Lars2, Brd7, Fam120a,
Phyhipl, Ptn, Erp27, Hoxc11, Tmub2, Ppm1g, Cenpt, Pid1, Gimap8, Gpr85, Tmod4, Omg, Prss22, Zbtb10, Tyrobp, Grpr, Slc68a1, Zc3h12a, Plxnd1, C11ORF97, Os9, Rars2, Clec1b, C12ORF66, Dr1,
Rabif, Sh3gl3, Pth2r, Dab2ip, Atad2b, Hip1, Sec61a2, Clk2, Ercc4, Aco1, Stx11, Hs3st1, Ptprg, Galr2, Tmem11, Trub1, Slc35a5, Ctbs, Cacna1b, Pcif1, Fcer2a, SLC22A24, Parp3, Rnase6, Prkcq,
Tarm1, Fsd2, Padi2, Rnf138, Cox6b2, Ppp2ca, Siglecg, C11ORF53, Slc17a4, Tll2, Cpa5, Xpc, Cdipt, Muc20, Pik3ap1, Cpped1, Fat1, C4ORF26, Lins1, Prpf39, Eeig1, Polr2k, Fbf1, Krt15, Angptl3,
Lgals12, C10ORF35, Tcof1, Shank2, Acer1, Sbsn, Rom1, Stom, Ocrl, A1cf, Uimc1, Csn3, Pcdhb14, Cyp8b1, Rab9, C5ORF52, Pcf11, Dus4l, Npbwr1, Tctn2, Ager, Camk1, Egfl8, Sbno1, Tas2r142-ps5,
Pdgfa, Zfp697, Afg1l, Ssh1, Lrrn4cl, Ift56, Ccne1, Cpb2, Ppp1r13b, Txndc15, Tbcd, Mstn, Golga7, Elk1, Runx3, Sgcz, Twist2, Pax4, Jag1, Prr15l, Ccdc54, Pitx3, Oprk1, Islr2, St14,
Akirin1, Tmem247, Pde6d, Tcerg1, Rab43, B4galt6, Hspa1l, Pnrc1, Fbxl6, Cables1, Pou5f2, Col4a1, C1ORF174, Xirp2, Dhrs1, Gnb4, Rgs14, Ubiad1, Rrad, Ppan, Pkn1, Ffar2, Glis1, Hmbs, Rcan1,
Brpf3, Hipk4, Mindy4, Nudt14, Podnl1, Alkbh8, Espl1, Cdc34, Zc3h14, Ccdc81, Ebna1bp2, Atoh8, Slc39a11, Hpdl, Selplg, Fstl3, Plk4, Dmwd, Ppp1ca, Ptgs1, Aipl1, Pibf1, Tssk2, Bag2, Zfp366,
ZNF446, Ppfibp1, Ifrd1, Bmp4, Dnajc10, Mgat2, Negr1, Pde4b, Gnat3, Efna1, Lrriq1, Tafa2, Ube2q1, Med10, Luzp2, Vps37a, Ap3s1, Gbp5, P2rx1, Mapk3, Zmynd15, Cebpa, Kctd14, Tspan13, Ppp6c,
Galk2

Down-regulated or lower (300):
Acadl, Acbd3, Adgre5, Adgrv1, Adipor2, Agtrap, Ahnak, Aicda, Akap12, Aldh1l1, Amigo2, Amy2b, Ankrd24, Ankrd34b, Ankrd55, Anxa1, Anxa5, Arhgap12, Arhgef40, Atp13a4, Atp7b, Avil, Avp, B3galt5, Baz2b,
Bcam, C11ORF70, C14ORF93, C16ORF13, C1ORF50, C1ql2, C21ORF62, C3ORF20, C8ORF58, Ca2, Capn2, Caprin2, Carns1, Cbln4, Ccdc146, Ccdc61, Ccl25, Cd151, Cd207, Cd55, Cd82, Cdhr4, Cdnf, Cfap100, Cfh,
Cfl2, Cgn, Cldn4, Cldn7, Cldnd2, Clic3, Cmtm8, Col18a1, Cp, Cpxm1, Crbn, Crebl2, Crppa, Cryab, Crygn, Csf1, Csrp2, Ctif, Cwf19l2, Cxxc4, Cyp27a1, Dcst1, Dennd1b, Dennd4b, Dlec1,
Dlk1, Dnmt3b, Dock7, Dsg3, Dydc2, Edil3, Efemp2, Elovl5, Emb, Enpp4, Esyt1, Fads6, FAM127A, Fancc, Fchsd1, Fgfr1, Fuz, Gale, Galm, Gatm, Gbx2, Get1, Gfral, Gjb6, Gjd4,
Glp1r, Glra1, Glrx5, Glud1, Gpr101, Grb10, Gys2, Hadhb, Hapln2, Hccs, Hcn4, Hemk1, Higd1a, Hjurp, Hopx, Hormad1, Htr2b, Hvcn1, Icmt, Igf2, Igsf5, Il22ra1, Il27ra, Il6st, Ildr1,
Iqsec1, Irag1, Isl1, Itga3, Itga8, Itih3, Izumo3, Kcng2, Kcng4, Kcnh8, Kcnj10, Kcnj13, Kcnj16, Kcnj8, Kctd8, Klk6, Krt81, Ldlr, Lgals3bp, Lmf1, Lrig1, Lrrc3c, Lsm6, Ltbp3, Mad2l1,
Maoa, Ebf3, Mc3r, Met, Micall2, Mier1, Mki67, Mpzl3, Mrps11, Msl1, Msto1, Mag, Mthfd1, Mtm1, Mxra8, Nbas, Ndrg1, Ndufa3, Ndufc1, Nenf, Nkain3, Nkain4, Nmral1, Nova1, Nrbp1,
Ntn4, Nubpl, Odf4, Or1j1, Or2ag1, Or2b11, Or4c3, Or51e1, Or51s1, Osbpl7, Osbpl9, P2rx5, P2rx6, Pacs2, Panx2, Pappa2, Pard6g, Parva, Pcbd1, Pcdhb2, Pcolce, Pgm3, Phactr4, Phldb2, Pik3ca,
Plcb4, Pld5, Plekha8, Plekhh1, Plg, Plod1, Podxl2, Prdx1, Prkaa1, Prkra, Prpsap2, Prr5l, Prrx2, Prss36, Psmd5, Ptgds, Pmp22, Pyroxd2, Rab20, Rab37, Rab9b, Rarres2, Rgs13, Rassf4, Rnf13,
Rnf152, Rp1, Rttn, Samd3, Scn1a, Scn7a, Sdsl, Selenop, Serpind1, Serpinf1, Sgcg, Shd, Slc11a2, Slc13a3, Slc16a3, Slc1a7, Slc22a4, Slc24a4, Slc25a15, Slc34a1, Slc35f4, Slc39a12, Slc39a13, Slc4a9, Smarcd2,
Sntb1, Snx22, Sorbs3, Sord, Sp1, Sparc, Spast, Spint4, Spo11, Srebf1, Stard9, Suv39h2, Sycp3, Syt15, Syt8, Taf9b, Taok2, TAS2R13, Tead1, Tektl1, Thsd4, Tmbim4, Tmem145, Tmem239, Tmem41a,
Tpcn2, Tpra1, Trmu, Trpm6, Tsc22d3, Tspan12, Tspan8, Ttc4, Ttyh2, Tubb1, Txnrd1, Uck1, Usp25, Usp40, Usp54, Vwce, Vwf, Wnt2b, Zan, Zbtb49, Zcrb1, Zfhx3, ZNF559-ZNF177, ZNF726, Zpbp
